Pathway: Cetirizine H1-Antihistamine Action
Species: Rattus norvegicus
Database: PathWhiz, Enrichment Map gene sets
Identifier: PW059995
Note: members projected from human orthologs

Genes (7):
- Gnaq (G protein subunit alpha q)
- Gnb1 (G protein subunit beta 1)
- Hrh1 (histamine receptor H 1)
- Itpr1 (inositol 1,4,5-trisphosphate receptor, type 1)
- Nfkb1 (nuclear factor kappa B subunit 1)
- Plcb1 (phospholipase C beta 1)
- Prkcb (protein kinase C, beta)
